Organism: Homo sapiens
Source: Harmonizome dataset GDSC Cell Line Gene Expression Profiles
Set type: cell line
Association: gene-cell line associations by differential expression of gene across cell lines
Measurement: gene expression by microarray

High expression (96):
E2F4 PSEN1 WDR74 TNNT3 MYCBP PABPC4 ALG3 PPIE DOCK6 ZMPSTE24 RLF SIGMAR1 SART1 PPCS FOXJ3 TRMT1 OASL HOOK2 CDC37 RCE1 EIF4G1 PPP6R3 FIBP TBC1D8 CAP1
NFYC N4BP1 ARHGEF4 RNF121 HEATR3 BRMS1 CTPS1 DHX58 GET3 GADD45GIP1 ANO1 MAP3K9 NSMAF KLC2 NIP7 RNF126 JUNB TRIT1 BAG5 ZNHIT2 PARG LRRC41 RNF7 DDX56 STOML2
ARAP1 LIAS MACF1 LRCH3 STIP1 NADSYN1 SMCHD1 SF3B2 CCL17 MEOX1 STX10 PLLP TP63 SEH1L GAST SPRR3 PSME3IP1 PPT1 ERCC3 GJB5 ARTN RABGGTA THAP11 NR2E1 GSTP1
PTHLH FARSA BMS1 SENP5 COQ9 PLAGL2 IFIT3 LSG1 TKFC OXCT2 MMP10 PPM1G STX18 SCMH1 FZD7 CIAPIN1 AKT1 EBAG9 MUS81 MCRS1 CXCL10

Low expression (230):
LTC4S, SGCD, ADAM3A, TEX11, PHKG1, CEP112, GABRA2, DOT1L, PPP1R3A, PGAM2, CYTL1, AICDA, EPHB1, DNALI1, LINC00312, GH1, ABAT, GPR68, GALNT8, SYNE1, ACSM1, TMEM131L, GNAZ, ITIH2, SLC22A7,
ADAMTS3, GK, ANKRD7, TMX4, MYLK, NOAZFP, AURKC, FBP2, TAL1, SPIN2A, CD1D, FGF8, TSPY1, SH3BGRL, B3GALT1, NTSR2, TFEC, AFDN, KCNA5, SLC19A3, AKAP5, P2RX1, HIC1, LRP5L, ELOA2,
KCNQ1DN, DDR2, FN3K, EMCN, HLF, HMGN5, OGN, CRHBP, CD3D, RS1, GCGR, NDUFC1, FGF1, IFNA13, ASPHD1, PHF20, GPKOW, ADCY8, HOXB8, SNCB, CMA1, PTPN22, ADAMTSL2, JCHAIN, PRKAR2B,
MAGEA12, KCNC2, MAP1LC3C, LOC650293, AKAP7, DKKL1, ABL2, LPAR4, ELF2, APLNR, MYOZ3, RASL10A, HCFC2, MRM3, SLC16A2, CD5L, ADAM22, NDUFB6, HUWE1, UTRN, MYOG, CDKL2, CLC, VNN3P, UGT2A3,
MCF2, CAPN11, MBNL3, IL1RAPL2, FKBP6, PRM2, TDRD12, GPR50, RNASE4, FOXB1, ROBO1, PLA2G5, CHRM2, CDHR1, CPLX2, PKIA, GNMT, PER1, LILRA1, HRH2, SCN10A, MIA2, THPO, CYP4A11, ACKR1,
ADGRL4, NTNG1, GPR45, OTOF, TEKT2, SLC2A4, ACO1, BAGE, VENTXP1, FGF7, ROBO3, FAM111A, AKAP3, PPBP, TXNL1, AZU1, ID2B, HABP4, TAAR5, ETV2, SYN1, CLEC3B, ELANE, CD52, ATP4A,
SATL1, CRNN, KCNE2, ZNF221, NXPE4, TPM4, SLC6A1, TRHR, FOXD2, SUN2, PRDM5, SCN4A, CRP, SLC8A2, PPY, SKP1, SNAPC3, ITGB3, KAT2B, CST7, MYO1A, NLGN4Y, GYPE, POMC, EMX1,
LFNG, CDH16, COLEC10, DPP6, DGKB, ROS1, TRPV5, OR1A2, ALOX15, P2RX3, CSN2, TAC1, KDM4D, CSAG2, NDUFA3, HAND2-AS1, TOPORS, EFNA2, SPP2, SLC6A6, CHGA, DPF1, LOC400655, CSH1, GSTM1,
MYOM2, SLC16A8, TRGV5, CDH22, EIF3FP2, RPS18, SLC22A1, ST8SIA2, ATP1B2, HAND2, CDH20, STARD8, MGMT, ABCB11, DDC, LECT2, DNTT, COLQ, SLITRK5, RASGRP2, KCNIP4, TAS2R7, KRT24, ALPI, TMOD2,
GJA5, SULT1C2, CELA2B, KCNN3, STXBP6

Gene list: BFTC-905
